SUZ12
Homo sapiens, Enrichr library Transcription Factor PPIs

Set type: proteins that physically interact with the named protein or belong to its complex

Genes (66):
TAT RBBP7 BMI1 ATF2 RELB H3-4 SSX2 FOXP3 RELA WDR77 UHRF1 GTF2I USP7 MTF2 AEBP2 RBX1 MED6 GATA4 MED17 SETDB1 HIC1 CTCF KDM5A HTT DNMT1
MYC RNF2 PAXIP1 EZH2 SUMO2 RARG H1-1 HDAC2 CDK8 ELAVL1 EED WT1 HDAC3 TLE1 CUL4B SIRT1 HDAC1 EWSR1 CSNK2A1 UBE2I UBC EZH1 DDB1 ASXL1 KMT5A
PHF1 PPP1R8 RARA H1-2 JARID2 RBBP4 PML CBX5 PHF19 CDK19 VAV1 SNAI1 PJA1 CDYL CREB1 SS18
